cellular response to nitrogen levels
Homo sapiens, Harmonizome dataset GO Biological Process Annotations 2023

Any process that results in a change in state or activity of a cell (in terms of movement, secretion, enzyme production, gene expression, etc.) as a result of a stimulus reflecting the presence, absence, or concentration of inorganic nitrogen. (Gene Ontology, GO_0043562)

Link: http://amigo.geneontology.org/amigo/term/GO_0043562
Set type: biological process
Association: gene-biological process associations from curated gene annotations
Measurement: association by literature curation

Genes (12):
GABARAPL3 GABARAP GABARAPL2 ATG5 MAP1LC3C ATG7 MAP1LC3B MAP1LC3B2 BECN2 MAP1LC3A GABARAPL1 BECN1
